GO term: free ubiquitin chain polymerization
Species: Homo sapiens
Database: Gene Ontology annotations
Description: The process of creating free ubiquitin chains, compounds composed of a large number of ubiquitin monomers. These chains are not conjugated to a protein.
Identifier: GO:0010994
Parent terms: is a protein polymerization; part of ubiquitin recycling
Aspect: biological process
Evidence codes: IDA direct assay; IMP mutant phenotype

Genes annotated directly (7):
- UBE2K (ubiquitin conjugating enzyme E2 K): involved in, IDA (causally upstream of positive regulation of peptidyl-threonine phosphorylation; causally upstream of positive regulation of type I interferon-mediated signaling pathway) PMID:24882218
- UBE2C (ubiquitin conjugating enzyme E2 C): involved in, IDA PMID:19822757
- RNF135 (ring finger protein 135): involved in, IDA PMID:31006531
- PRKN (parkin RBR E3 ubiquitin protein ligase): involved in, IMP (has input UBB) PMID:24660806
- UBE2S (ubiquitin conjugating enzyme E2 S): involved in, IDA PMID:19822757
- TRIM32 (tripartite motif containing 32): involved in, IDA PMID:31123703
- TRIM6 (tripartite motif containing 6): involved in, IMP PMID:24882218; IDA (part of antiviral innate immune response) PMID:35263596
